Organism: Rattus norvegicus
Source: miRDB v6.0
Method: targets predicted by MirTarget, scored from 50 to 100; a score above 80 is most likely real

Predicted targets, score 80 to 90 (78):
Ythdc1, Spats2, Cntn4, Tnfrsf11b, Abca1, Actg1, Eri1, Ctnnbip1, Ppp4r2, C2cd5, Flnb, Unc119b, Mpzl2, Plce1, Prkx, Acsl4, Rtkn, Abr, Zfhx4, Sox9, Pcbp4, Ptpn12, Ino80, Slc1a3, Gabarapl2,
Olr1, Extl1, Zbtb6, Ttpa, H1f0, Erlin1, Sun1, Net1, Angpt2, Rrp7a, Tagln2, Rab30, Arhgap12, Vasn, Prdm1, Mogs, Rapgef2, Dlc1, Klf5, Pum3, Mier3, Mppe1, Rbak, Grb10, Spop,
Chchd3, Arhgap21, Itpr2, Rspo1, Eya4, Cdo1, Rims1, Usp31, Csn2, Nedd9, Snx15, Pmp22, Myl12a, Snx8, Tnpo1, Smad3, Snx27, Kiaa0930, Elmo1, Nr4a2, Abracl, Adcyap1, Dock9, Upb1, Spsb4,
Vhl, Myrf, Camsap2

Predicted targets, score 90 to 100 (35):
- Zfyve9 (zinc finger FYVE-type containing 9)
- Rin2 (Ras and Rab interactor 2)
- Lox (lysyl oxidase)
- Bach2 (BACH transcriptional regulator 2)
- H2ax (H2A.X variant histone)
- Fscn1 (fascin actin-bundling protein 1)
- Elk4 (ETS transcription factor ELK4)
- Mdfic (MyoD family inhibitor domain containing)
- Gpbp1 (GC-rich promoter binding protein 1)
- Larp4b (La ribonucleoprotein 4B)
- Tspan6 (tetraspanin 6)
- Rreb1 (ras responsive element binding protein 1)
- Fam135a (family with sequence similarity 135, member A)
- Adpgk (ADP-dependent glucokinase)
- Dlgap1 (DLG associated protein 1)
- Tmem9b (TMEM9 domain family, member B)
- Nox1 (NADPH oxidase 1)
- Ythdf2 (YTH N6-methyladenosine RNA binding protein F2)
- Ctnnd1 (catenin delta 1)
- Insig1 (insulin induced gene 1)
- Ap1g1 (adaptor related protein complex 1 subunit gamma 1)
- Srgap3 (SLIT-ROBO Rho GTPase activating protein 3)
- Ebf3 (EBF transcription factor 3)
- Rev3l (REV3 like, DNA directed polymerase zeta catalytic subunit)
- Abhd17b (abhydrolase domain containing 17B, depalmitoylase)
- Mfsd2a (MFSD2 lysolipid transporter A, lysophospholipid)
- Trim2 (tripartite motif-containing 2)
- Slc7a8 (solute carrier family 7 member 8)
- Tmem178a (transmembrane protein 178A)
- Abhd17c (abhydrolase domain containing 17C, depalmitoylase)
- Kcna4 (potassium voltage-gated channel subfamily A member 4)
- Cbfb (core-binding factor subunit beta)
- Add3 (adducin 3)
- Dusp6 (dual specificity phosphatase 6)
- Slc39a2 (solute carrier family 39 member 2)

microRNA: rno-miR-145-5p
